Organism: Bos taurus
Source: Gene Ontology annotations
Aspect: molecular function
Evidence codes: IEA electronic annotation

Genes annotated directly (2):
- SAR1A (secretion associated Ras related GTPase 1A): enables, IEA
- SAR1B (secretion associated Ras related GTPase 1B): enables, IEA

GO term: amino acid sensor activity
Binding to and responding, e.g. by conformational change, to changes in the cellular level of an amino acid.
Identifier: GO:0140785
Synonyms: amino acid sensing activity
Parent terms: is a molecular sensor activity
